# Polycystic kidney disease pathway

Organism: Homo sapiens
Source: Harmonizome dataset WikiPathways Pathways 2024
Set type: pathway
Association: protein-pathway associations from curated pathways
Measurement: association by literature curation

Genes (84):
IKBKB, PRKAB2, FZD10, WNT3, FZD1, STK11, VEGFB, GNA11, FZD7, WNT16, ADCY6, FLT1, KDR, WNT9B, WNT10A, SFRP4, MAP2K2, BRAF, FZD8, WNT2B, SLC12A2, FZD5, WNT8A, WNT7A, DVL1,
WNT11, GNAQ, GSK3B, TSC1, PDE1A, PRKAB1, TSC2, DVL3, EGF, ERBB2, PKD1, DVL2, CCND1, FZD9, GNAI1, IGF1, GNAI3, SRC, WNT7B, FZD4, WNT3A, TNF, RPS6KA1, FOS, PRKAA2,
PRKAG2, IGF1R, KRAS, PLCG2, FZD3, PKD2, WNT8B, WNT2, MTOR, MYC, PRKAA1, NRAS, HRAS, GNAS, WNT5B, WNT9A, WNT4, KCNN4, FZD2, PRKACG, CTNNB1, GNAI2, SSTR2, RHEB, WNT6,
PRKAG1, WNT1, MAPK3, FZD6, PRKAG3, CFTR, WNT10B, WNT5A, JUN

Link: https://www.wikipathways.org/pathways/WP2571.html
